# cerebellar granular layer maturation

Organism: Homo sapiens
Source: Harmonizome dataset GO Biological Process Annotations 2023
Set type: biological process
Association: gene-biological process associations from curated gene annotations
Measurement: association by literature curation

A developmental process, independent of morphogenetic (shape) change, that is required for the cerebellar granular layer to attain its fully functional state. The granular layer is the innermost layer of the cerebellar cortex. This layer contains densely packed small neurons, mostly granule cells. Some Golgi cells are found at the outer border. Granule neurons send parallel fibers to the upper molecular layer, where they synapse with Purkinje cell dendrites. Mossy fibers from the pontine nuclei in the white matter synapse with granule cell axons, Golgi cell axons and unipolar brush interneuron axons at cerebellar glomeruli in the granule cell layer. (Gene Ontology, GO_0021686)

Genes (1):
- CEND1 (cell cycle exit and neuronal differentiation 1)

Link: http://amigo.geneontology.org/amigo/term/GO_0021686
